# SCMCRM2

Organism: Homo sapiens
Source: Harmonizome dataset DepMap CRISPR Gene Dependency
Set type: cell line
Association: gene-cell line associations by sensitivity of cell line to gene knockdown
Measurement: relative cell proliferation

Embryonal Rhabdomyosarcoma cell line (Cancer Dependency Map)

Genes (863):
TRAF3IP3, IKBKE, PRPS2, SPRY2, SEMA6A, SCAI, DDX25, CNTN2, PLXNA2, PROX1, MYOG, LDLRAD3, TMEM81, HHAT, ZBED6, SERTAD4, IRF6, CD34, DLL1, MFSD6L, SPRY4, LRRN2, TAOK1, TRPM5, MEGF10,
SPART, ITCH, TATDN3, AIPL1, SLC60A1, POU1F1, FBXL14, RPS6KC1, RAD51AP2, FCMR, SPATA45, SMIM17, MTARC2, CDK18, ZNF449, OCA2, MYOD1, ATF3, G0S2, HEPACAM, TCF12, PRDM12, NENF, RAB29, PAX3,
TMCC2, ZBTB18, SOX8, QKI, SELENOO, SLC24A3, OR2G3, ANGEL2, GABRA5, MEP1A, ALDH7A1, CPZ, SLC7A11, FRYL, FBXL17, DSTYK, XPNPEP1, ENPEP, PACC1, ADAMTS1, GFRAL, MTA1, NLRP1, PKHD1, PRIMPOL,
RFPL4B, C1orf74, ATP2B4, GALNT2, CHD7, KCTD3, GRAMD2A, SERPINA9, SAYSD1, DUSP26, HBQ1, TEX36, CRBN, PPP3R2, SNORC, NF2, RBPJ, EPYC, LFNG, ZDHHC17, GPR35, LCT, RAB39A, PGCKA1, ALKBH8,
SPATA17, GRIA3, REN, PDHA1, CR1L, PCMTD2, MPC2, ATG4B, SLC6A5, WDR87, GARIN4, FBXW7, ADAMTS15, HDAC2, ANKH, RD3, CHAMP1, ZNF202, SPIRE2, ZSWIM7, TSHZ3, CNNM2, ZNF185, RNF126, GPR31,
CEP72, OR52M1, ARHGEF28, TFAP2B, PRLH, TNKS, PGBD2, NXPE4, POLH, SEMA6B, BDH2, GABRP, PRMT2, BATF3, ZNF695, FBRSL1, RIN3, LZTR1, CADM1, TYW5, ERMARD, ADAMTS8, ACOT4, NME8, GLB1L3,
TMEM176B, RARA, EIF2D, SPOCD1, FBXO31, ZNF138, NCOA1, ZNF835, ST3GAL4, P4HB, CCL1, ZZEF1, CASZ1, MYCN, EXO1, PTPRG, LAX1, IFT43, FLVCR1, RAB40B, PDILT, GLB1L2, STX10, TSSC4, PROS1,
NUAK2, TGFB2, TRIP10, TCF25, PUS1, WNT5A, FBXO9, TBC1D22A, HTT, IRS1, ELL3, PRMT3, TCF3, KCNK18, CYB5D2, CCNJ, GATAD1, GPR142, VWA2, ARL4C, UGT1A3, OR13C4, APOL5, HSD11B1, MAP3K4,
NF1, EDA, WFIKKN1, TDRD9, MAGEA8, SNX19, SPATA31E1, SEC23IP, MCM9, TSLIG3A, BOD1L1, PXMP2, ZFP28, C1orf105, HS6ST2, F11, LARP7, ATG12, SHOC1, TNFSF4, PLEKHG4B, PHLDA1, CD36, DYNLT1, IGSF9B,
KRT28, PFKFB2, LAMB3, MAP4K4, SPZ1, MCRIP1, KLF7, PRRC1, AGT, WDR91, DUSP6, GON7, AMBN, GLIPR1L1, CBR4, DCAF6, KLHDC8A, ABCB5, LTN1, ZFYVE26, NAP1L4, PHACTR3, SPEN, RLIM, PRR32,
RNF146, STRA8, CLVS1, ARHGAP24, EVI5L, OR2C3, AMTN, PDGFRL, ZC3H4, IL5RA, ULK1, QPCT, MCTP1, HTR5A, OTULINL, PIMREG, PTH2R, TPO, FAM124B, WDPCP, PTF1A, OR14C36, GPR108, VSNL1, P3H1,
NUDT11, GPATCH2, OAF, CHI3L1, SLC17A7, MBD3, SLC22A7, TYRP1, FIRRM, FHIP2A, ARHGAP21, LATS2, P2RY1, ZNF503, TC2N, MECR, ARL14EPL, TBC1D30, SSTR5, TPM1, CHRM5, FBXO43, CASP7, OR4D2, PTPN9,
CERKL, CCDC102B, SLC37A1, PDHB, USP47, PIDD1, PRELP, EBI3, CLHC1, FAR1, FLRT2, ANHX, LGALS3BP, FMO4, KCTD15, RFPL1, ZNF843, GNAS, FYRD1, CEACAM19, IGFN1, QRFPR, HPSE, MYF5, ZNF662,
PCTP, POU4F1, CEP89, PLPP4, SAAL1, IQCE, TPH2, ZNF891, ZNF18, FAM234A, BRCC3, LANCL1, OR7G3, OVCA2, ROPN1L, RHEX, ALOX15, WHAMM, PWWP2A, GPBP1, C2orf69, ADRA1B, CLCA1, UNC5CL, PLG,
DRC8, MMP17, ASB6, GATA5, ACADL, OR2B11, JPH1, PCDH7, MAST2, TMPRSS5, MKRN2OS, ZDHHC16, DNAAF5, KDM5A, CENPF, CACNA1A, FSTL5, RUFY1, MRGPRX1, RILPL2, HROB, OGA, CCDC80, TAS2R38, GRM8,
APOA1, INO80D, DNAJB11, SRI, PEF1, SYT2, FKTN, HHIPL2, MPZL1, DNER, PYCR1, FIGNL1, CNOT11, ITGA6, WDR88, GLT6D1, WWOX, SREBF2, HAPLN1, SUPT7L, DNAH5, QRICH1, EZH2, RAC3, ERCC5,
PRRX2, COL6A1, CUX1, TMEM212, TMEM9B, PAGR1, PBX2, UBE2Q1, ATXN2L, TAF9B, RBM26, NCR2, CDKN2AIP, ALDOB, SEC24C, ZNF749, AGO1, CCKAR, LCA5L, LPCAT4, PATE4, GNPNAT1, DHTKD1, ZNF536, REV1,
MAIP1, ZNF469, DBNDD1, QSOX2, STRN, PTGER3, SNED1, LCN6, FDFT1, LMTK1, MYOM2, PNLIPRP3, IDS, GNAT3, NAIF1, ARPP21, SEPTIN8, IL17A, EOMES, PKD2L1, PSMD9, FANCA, BPNT1, TRIM58, TMED7,
CRAMP1, EOLA1, BACE1, ARSL, ENAM, SLC25A1, ZKSCAN7, XRCC1, CBX4, ASNS, FAM209B, GOLGA3, VPS50, SERINC2, SPTAN1, FOXL2, TMEM44, GLYATL3, NRIP3, KCNC1, CDC42EP4, PEBP1, SAMD9L, LBH, NSMF,
C1orf115, MAGEA11, KPNA7, APOB, TEF, UNC5A, CDC42BPB, KLHL30, ACR, FBXL2, CTXN1, CBY1, NSMAF, SMIM29, KDM5B, EPM2AIP1, MZF1, ARHGEF33, ZNF211, ADAMTS10, AKIP1, RAB3B, EFCAB11, BBLN, RAP2B,
TRPV4, TMEM204, C2CD4A, UBXN10, SLC25A10, DCPS, IL12B, BRIP1, CCDC127, ITGA9, SORCS1, IGSF23, ZSCAN20, DERA, NEU2, USP40, CCDC92, SOCS1, LINS1, MAPK1IP1L, KDM1B, THYN1, TDP1, NDP, MFRP,
ANKRD17, KCNH1, PUS3, MELTF, GPR20, RRP1B, STUM, TASP1, PRICKLE1, CENPX, SPINK13, BEGAIN, PBDC1, PAXIP1, KIRREL3, NWD1, SNX7, OARD1, IL3, RTL1, SRD5A3, PPP2R3A, KCNK17, RCSD1, ZNF232,
TJP1, TRPC4, ARSA, MRGPRE, TPD52, ASF1B, OR4D1, SBK1, ZNF169, PHYKPL, ZNF608, PLEKHA7, TRIM61, CLDN18, FSCN3, CHRNG, PRDM7, ZNF280C, MDH2, RFWD3, CCAR2, TIPE3, HRH2, SLC25A22, SELENOS,
HEPACAM2, OXSM, CASTOR1, FETUB, ATAD2B, CD58, AVPR1B, SOWAHB, TTC39B, OR7G2, TMEM230, COIL, STEAP3, ZNF236, DGKE, LPGAT1, SOX3, ZEB2, ADAMTS17, CDH4, DAZAP1, ZDHHC2, PRRG4, SLC38A8, CERCAM,
SLC30A9, CDK10, TOR1AIP2, SLC2A2, SERPINE1, CEP112, QSOX1, KY, TMC3, CRACR2B, DTWD2, RAB5C, PPM1D, OR1A2, ARMCX6, CHCHD10, ACAD8, PHC1, MAP4K1, TDRD1, SDF2L1, SLC18A1, EIF5A2, BCAS3, CYP4V2,
GJB3, SLC5A1, MMP26, BAIAP2, CFAP299, LRRC73, JMJD8, SLX9, LCN8, FIMP1, COLEC12, RHBDL1, TPD52L1, MYO1H, SLCO4C1, PPIP5K2, GLIPR1, FBXW8, HRAS, PALM, FBLN5, CCN6, BHMT2, CELF2, KCTD21,
CAPN10, C1orf198, DDX1, ERCC4, SWSAP1, GATD1, TMSB4X, ZNF596, WDR27, NARF, BMPR2, IFI44L, ZNF133, SLC7A14, KLF1, KIF1A, REX1BD, BSDC1, RPS6KL1, TSN, GCSAM, WNT2, PDGFRA, SQOR, C2orf68,
MYDGF, THAP5, SPATA7, COG6, GALM, GLT8D2, SYT5, MINDY1, CHLSN, EMILIN2, ANKRD13A, PNPLA2, CCN1, CAMK1G, PTPN7, SELENOI, SGK1, ASB11, FARP2, DIP2B, EED, SNURF, OR1D5, ZNF8, PAEP,
PPDPFL, NRBP2, SLC6A13, ATG4C, EML5, BSPRY, ATP1B3, DAP, NFIB, SLC38A2, AKAP3, OR4D5, OR3A1, BNIPL, RNF44, ADSS1, ARPC5, OR2B6, ZNF511, ARHGDIA, ANKRD66, XRCC4, RSAD2, YOD1, UBE2E3,
CPED1, FOXK2, RNF139, GABRE, MED13L, SIVA1, PGPEP1, NKAIN2, FREM1, SGCE, GATAD2A, VPS26B, FZD1, ZNF132, CREG1, AIFM3, TRIM23, ZNF135, PRR7, PRRT3, CLRN2, MAPKAPK2, ACACB, UBTD2, ITPK1,
BCL6B, VILL, RGS10, SPATA31A1, FOXI2, ROBO4, CDSN, HDHD5, SLC13A3, PMEPA1, PPIB, C21orf58, CPNE5, HYLS1, TTL, STAG2, ANKRD22, ADGRF1, GRID2, PTX4, CNTNAP2, RFC1, C4BPB, ZMYND8, TMF1,
MARCHF3, LRRC57, CHD2, SERTAD2, QTRT1, SLC27A5, DEPDC1, ADGRG4, RRAS2, CDK5RAP2, TBC1D23, WDCP, PITPNM3, NOS3, RHBDF1, SLC51B, SEC16B, SOCS5, MORF4L1, PRODH, TAF5L, ACSL3, ABCD3, PDCD10, TMEM132B,
RAB9B, SERPINA4, ODAPH, DPY19L3, GOLGA8M, VTI1A, MED15, GTF2I, FDXACB1, TMEM217, ACYP2, KCNK10, HNRNPA2B1, CLDN25, PALMD, RCVRN, CLEC4E, TRIM45, GNG13, LIG1, CIC, SACK1E, CD46, GLA, PVR,
RNPEP, SGPL1, OR1E2, TNIP3, ZNF418, RAD54L, SLC38A12, PHLDA2, CDH13, JPH4, TMEM9, PDZK1IP1, CDHR1, RITA1, MAP3K19, ITM2C, ZNF555, NFASC, FURIN, ZNF654, FDX1, CATSPER2, EPHX4, ZMIZ1, RPH3A,
CWH43, RAB2A, IFI27, PPP4R3B, C19orf67, IL17RA, OSTN, POLQ, H1-4, BRD7, AGAP1, SH3BP5L, TM4SF4

Link: https://depmap.org/portal/cell_line/ACH-001184
